PMC5367651 F4
Homo sapiens, Enrichr library PFOCR Pathways 2023

Study: PMC5367651
Set type: genes read from a pathway figure of a published paper
Resource: https://pfocr.wikipathways.org/

Genes (18):
AKT3, AR, BAD, BCL2, CDKN1B, CREBBP, FOXO1, GRB2, GSK3B, IKBKG, KRAS, MTOR, NFKB1, PDGFA, PDGFRB, PTEN, RAF1, SOS1
